GO term: delta DNA polymerase complex
Species: Macaca mulatta
Database: Gene Ontology annotations
Description: A multimeric DNA polymerase enzyme complex which differs in composition amongst species; in humans it is a heterotetramer of four subunits of approximately 125, 50, 68 and 12kDa, while in S. cerevisiae, it has three different subunits which form a heterotrimer, and the active enzyme is a dimer of this heterotrimer. Functions in DNA replication, mismatch repair and excision repair.
Identifier: GO:0043625
Synonyms: delta-DNA polymerase complex
Parent terms: is a DNA polymerase complex; is a nuclear protein-containing complex; part of nuclear replisome
Aspect: cellular component
Evidence codes: IBA biological aspect of ancestor; IEA electronic annotation

Genes annotated directly (4):
- POLD4 (DNA polymerase delta 4, accessory subunit): part of, IBA; IEA
- POLD3 (DNA polymerase delta 3, accessory subunit): part of, IEA; IBA
- POLD2 (DNA polymerase delta 2, accessory subunit): part of, IEA; IBA
- LOC719262: part of, IBA; IEA
